Organism: Homo sapiens
Source: Enrichr library Virus-Host PPI P-HIPSTer 2020
Set type: human proteins that interact, or are predicted to interact, with a virus or viral protein
Resource: http://phipster.org/

Genes (21):
DIAPH1, EVL, EP300, EZR, SRC, VCAM1, BRCA1, IRF3, STAT3, BAG3, TARS1, PDE4D, SUMO2, STAT1, FASLG, ATM, SRPK2, ELAVL1, CDK2, PFAS, GRB2

Gene set: Horsepox virus HSPV085 (NlpC/P60 family)
